Organism: Mus musculus
Source: Gene Ontology annotations
Aspect: molecular function
Evidence codes: IBA biological aspect of ancestor; IDA direct assay; IEA electronic annotation; IGI genetic interaction; IMP mutant phenotype; IPI physical interaction; ISA sequence alignment; ISO sequence orthology; ISS sequence or structural similarity; TAS traceable author statement

Genes annotated directly (32):
- Trpv2: enables, IDA PMID:10559903; IEA; ISO PMID:10201375
- Asic1 (acid-sensing ion channel 1): enables, IDA PMID:11854527; IMP PMID:11854527
- Slc6a4 (solute carrier family 6 (neurotransmitter transporter, serotonin), member 4): enables, ISS; ISO; IEA
- Asic2 (acid-sensing ion channel 2): enables, IDA PMID:11854527; IMP PMID:11854527
- Grin1 (glutamate receptor, ionotropic, NMDA1 (zeta 1)): enables, IGI with Grin2b PMID:7531804
- Trpc4: enables, IEA; ISO
- Trpm3: enables, ISO PMID:15824111
- Pkd2: enables, IEA; ISO
- Trpc6: enables, ISO; IEA
- Pkd2l1 (polycystic kidney disease 2-like 1): contributes to, IDA PMID:16891422 | enables, IPI with Pkd1 PMID:15548533; IDA PMID:28904867; IEA; ISO
- Mcoln1 (mucolipin 1): enables, IEA; ISO PMID:11897010
- Trpm1: enables, IDA PMID:19966281
- Trpm6: enables, IDA PMID:14576148; IEA
- Pkd1l3 (polycystic kidney disease 1 like 3): contributes to, IDA PMID:16891422
- Tomm40 (translocase of outer mitochondrial membrane 40): enables, ISO
- Trpv1: enables, ISO; ISA PMID:15883036
- Grin3b (glutamate receptor, ionotropic, NMDA3B): enables, ISO
- Grin2c (glutamate receptor, ionotropic, NMDA2C (epsilon 3)): enables, IMP PMID:8756432; IMP PMID:9427357; ISO; IEA
- Trpm7: enables, ISO; IEA
- Grin2b (glutamate receptor, ionotropic, NMDA2B (epsilon 2)): enables, IGI with Grin1 PMID:7531804
- Grin2a (glutamate receptor, ionotropic, NMDA2A (epsilon 1)): contributes to, ISO | enables, IMP PMID:8699248; IMP PMID:9427357; IEA
- Trpv4: enables, ISS; ISO; IEA
- Trpc1: enables, ISO
- Pkd1 (polycystin 1, transient receptor potential channel interacting): enables, IPI with Pkd2l1 PMID:15548533
- Grin2d (glutamate receptor, ionotropic, NMDA2D (epsilon 4)): enables, ISO; IEA
- Trpv3: enables, IDA PMID:12016205; IEA
- Piezo2 (piezo-type mechanosensitive ion channel component 2): enables, IDA PMID:20813920
- Piezo1 (piezo-type mechanosensitive ion channel component 1): enables, IDA PMID:20813920; IMP PMID:20813920
- P2rx1 (purinergic receptor P2X, ligand-gated ion channel, 1): enables, IMP (occurs in smooth muscle cell; occurs in muscle of ductus deferens) PMID:10638758; ISO; IEA
- Trpm2: enables, ISS; IEA; ISO
- Nalcn (sodium leak channel, non-selective): enables, IDA PMID:17448995; IEA; IBA
- Asic3 (acid-sensing ion channel 3): enables, TAS PMID:11754838; IDA PMID:11854527; IMP PMID:11854527

Genes annotated directly: enables, IEA (14):
- Mcoln2 (mucolipin 2)
- Mcoln3 (mucolipin 3)
- Scn10a (sodium channel, voltage-gated, type X, alpha)
- Scn11a (sodium channel, voltage-gated, type XI, alpha)
- Scn1a (sodium channel, voltage-gated, type I, alpha)
- Scn2a (sodium channel, voltage-gated, type II, alpha)
- Scn3a (sodium channel, voltage-gated, type III, alpha)
- Scn4a (sodium channel, voltage-gated, type IV, alpha)
- Scn5a (sodium channel, voltage-gated, type V, alpha)
- Scn7a (sodium channel, voltage-gated, type VII, alpha)
- Scn8a (sodium channel, voltage-gated, type VIII, alpha)
- Scn9a (sodium channel, voltage-gated, type IX, alpha)
- Trpm5
- Trpm8

Genes annotated directly: enables, IBA (7):
- Calhm6 (calcium homeostasis modulator family member 6)
- Unc80 (unc-80, NALCN activator)
- Calhm2 (calcium homeostasis modulator family member 2)
- Calhm3 (calcium homeostasis modulator 3)
- Calhm5 (calcium homeostasis modulator family member 5)
- Calhm4 (calcium homeostasis modulator family member 4)
- Calhm1 (calcium homeostasis modulator 1)

Further genes annotated to more specific terms (271):
Abcc8, Abcc9, Ano1, Ano10, Ano6, Ano9, Aqp1, Asic4, Asic5, Atg5lrt, Atp5f1a, Atp5f1b, Atp5f1c, Atp5f1d, Atp5f1e, Atp5mc1, Atp5me, Atp5mf, Atp5mg, Atp5pb, Atp5pd, Atp5pf, Atp5po, Best2, Bnip1,
Cachd1, Cacna1a, Cacna1b, Cacna1c, Cacna1d, Cacna1e, Cacna1f, Cacna1g, Cacna1h, Cacna1i, Cacna1s, Cacna2d1, Cacna2d2, Cacna2d3, Cacna2d4, Cacnb1, Cacnb2, Cacnb3, Cacnb4, Cacng1, Cacng2, Cacng3, Cacng4, Cacng5, Cacng7,
Cacng8, Catsper1, Catsper2, Catsper3, Catsper4, Ccdc51, Chrna1, Chrna10, Chrna2, Chrna3, Chrna4, Chrna5, Chrna6, Chrna7, Chrna9, Chrnb1, Chrnb2, Chrnb3, Chrnb4, Chrnd, Chrne, Chrng, Cnga1, Cnga2, Cnga3,
Cnga4, Cngb1, Cngb3, Faim2, Fxyd4, Ghitm, Gpm6a, Gria1, Gria2, Gria3, Grik1, Grik2, Grik3, Grik4, Grik5, Grin3a, Grina, Grm7, Hcn1, Hcn2, Hcn3, Hcn4, Htr1b, Htr3a, Htr3b,
Hvcn1, Itpr1, Itpr2, Itpr3, Kcna1, Kcna10, Kcna2, Kcna3, Kcna4, Kcna5, Kcna6, Kcna7, Kcnab1, Kcnab2, Kcnab3, Kcnb1, Kcnb2, Kcnc1, Kcnc2, Kcnc3, Kcnc4, Kcnd1, Kcnd2, Kcnd3, Kcne1,
Kcne2, Kcne3, Kcne4, Kcne5, Kcnf1, Kcng1, Kcng2, Kcng3, Kcng4, Kcnh1, Kcnh2, Kcnh3, Kcnh4, Kcnh5, Kcnh6, Kcnh7, Kcnh8, Kcnip2, Kcnj1, Kcnj10, Kcnj11, Kcnj12, Kcnj13, Kcnj14, Kcnj15,
Kcnj16, Kcnj2, Kcnj3, Kcnj4, Kcnj5, Kcnj6, Kcnj8, Kcnj9, Kcnk1, Kcnk10, Kcnk12, Kcnk13, Kcnk16, Kcnk18, Kcnk2, Kcnk3, Kcnk4, Kcnk5, Kcnk6, Kcnk7, Kcnk9, Kcnma1, Kcnmb1, Kcnmb2, Kcnmb3,
Kcnmb4, Kcnn1, Kcnn2, Kcnn3, Kcnn4, Kcnq1, Kcnq2, Kcnq3, Kcnq4, Kcnq5, Kcns1, Kcns2, Kcns3, Kcnt1, Kcnt2, Kcnu1, Kcnv1, Kcnv2, Lrrc26, Lrrc38, Lrrc52, Lrrc55, Mcu, mt-Atp6, mt-Atp8,
Ncs1, Oprm1, Orai1, Orai2, Orai3, Otop1, Otop2, Otop3, P2rx2, P2rx3, P2rx4, P2rx5, P2rx6, P2rx7, Panx1, Panx3, Pex5l, Pkd1l1, Pkd1l2, Pkd2l2, Pkdrej, Psen1, Rimbp2, Ryr1, Ryr2,
Ryr3, Scn2b, Scn3b, Scn4b, Scnn1a, Scnn1b, Scnn1g, Sec61a1, Slc24a1, Slc24a2, Slc24a3, Slc24a4, Slc24a5, Slc4a11, Slc7a11, Snap25, Stim1, Stim2, Sting1, Tmbim1, Tmbim4, Tmbim6, Tmc1, Tmc2, Tmco1,
Tmem109, Tmem150c, Tmem175, Tmem37, Tmem38a, Tmem38b, Tmem43, Tmem63a, Tmem63b, Tmem63c, Tpcn1, Tpcn2, Trpa1, Trpc2, Trpc3, Trpc5, Trpc7, Trpm4, Trpv5, Trpv6, Tspoap1

GO term: monoatomic cation channel activity
Enables the energy-independent facilitated diffusion of a monoatomic cation through a transmembrane aqueous pore or channel.
Identifier: GO:0005261
Synonyms: cation diffusion facilitator activity
Parent terms: is a monoatomic ion channel activity; is a monoatomic cation transmembrane transporter activity
Child terms with annotated genes: calcium channel activity (120); potassium channel activity (121); sodium channel activity (50); proton channel activity (25); voltage-gated monoatomic cation channel activity (144); temperature-gated cation channel activity (2); ligand-gated monoatomic cation channel activity (126); mechanosensitive monoatomic cation channel activity (8); osmolarity-sensing monoatomic cation channel activity (6)
